Organism: Homo sapiens
Source: ChEA3 tissue library, circulatory
Content: genes co-expressed with the factor in samples of this tissue

Co-expressed genes (300):
POU3F2, POU3F3, SP8, ZFHX3, ONECUT2, HS3ST4, SOX1, SKOR2, CTD-2110K23.1, SSXP10, LRP1B, COQ10BP2, RP11-10G15.4, HOXD13, SLC22A3, SOD2P1, ST6GALNAC5, NALCN, XYLT2, RP11-299A16.1, AC124312.1, STXBP5L, RP11-532F6.2, MANBA, ZNF877P,
ELOBP3, RP11-435I3.1, ARSI, TRHDE, VPS50, KRTAP19-8, SNX25, AC010740.1, DEFB106B, PABPC4L, HOXA13, RGS21, H3P26, CTD-2278B20.1, FOXB2, KRT18P62, PTPRN, CTD-2375G15.1, ZBTB32, RP11-723O4.6, NOVA2, AP004289.2, CTD-2269E23.4, DLEC1P1, PRDX3P4,
AL031601.5, KRT19P2, RP11-170N16.2, AC004945.1, TRPM5, RP11-479F13.1, OR4A19P, SNAI3, RP11-792A8.3, SRMP2, PHB1P13, RP11-815D16.1, PITX2, AC171558.3, RP5-865E18.2, RPL5P2, ZNF805, RPS29P26, COL11A1, RP11-613M10.8, RP11-345I18.4, TSEN15P2, HOXC11, NTN3, WDR86,
RP11-177N22.2, RP11-767L7.1, RP11-486G15.1, CTD-2547E10.6, NKX2-3, GHRL, RPL12P20, ITM2BP1, GCNT1P3, CTC-830E23.1, ARGFX, CHCHD4P5, RPL5P16, OSTN, BNIP3P42, ACTG1P18, XRCC4, RP11-193I22.2, ANO4, CRYBA1, GNG10P1, REC114, RP11-176H8.1, SCN2A, KRT8P46,
AC007312.3, SLC12A8, ZIC5, KLHDC7B, USP17L15, RP11-208G20.3, AC009274.6, ZNF460, CIAO2AP1, RP11-491H9.3, RPL7L1P9, HSPE1P27, RP11-296O14.2, TAS2R3, RP11-211A18.2, GAPDHP55, RP11-56L13.4, RP11-588D3.1, RP11-1J11.1, AC019070.1, RP11-17P16.2, RP11-316K19.3, RP11-115P21.1, ANKRD30BL, AQP11,
STUM, COL12A1, FEZF2, CTD-3018O17.6, RP1-102G20.4, OR10J4, RAD51AP1P1, XYLT1, H4C6, RP11-49I11.3, FDPSP4, NBAS, R3HDM2P1, DBX1, RBMX2P1, RP11-10E6.1, RP11-1070B7.3, MEMO1P4, AC231657.1, GMCL1P2, SFR1P2, CHSY3, RP11-5N19.3, RTL1, USP17L7,
UBE2D3P2, IFNE, ENPP7P6, KCNMA1, CTD-2542C24.3, SLC7A5P2, TENM4, FSBP, H4C16, RPL23AP36, RP11-797J4.1, RP11-27M5.1, NEO1, XXBAC-B33L19.15, H4C2, TEX101, RP11-632K21.7, DSE, PTK7, KCTD16, RP11-162A12.3, AF011889.5, AGRP, AP000949.1, MTATP6P19,
CTD-2015B23.2, SMR3A, GPR21, IP6K3, GAPDHP42, RP11-15J10.9, RP11-665C14.1, RP11-116K4.1, H2BC7, ENSAP2, LSM1P1, KNOP1P2, SARDH, RP11-506H20.2, PRICKLE2, RP11-467J12.3, H4C9, PRAMENP, H2AC8, ADCY9, CXXC4, SAMD11P1, HOXD10, RP11-192M23.1, RP11-402L5.2,
ZNF75A, DCAF4L2, RP11-100G15.12, SERPINB7, GABRQ, ENSAP3, EEF1E1-BLOC1S5, BNIP3P40, RP11-180P8.5, SNRPCP4, MOCOS, H2AC6, SIAE, KCNIP1, OGFOD1P1, H3C13, BRINP3, AC104651.3, CDHR5, PHKA1, EDEM3, KCNE4, SYDE2, H1-5, RP11-235P11.1,
RP11-359B20.5, GOLGA3, H2AC4, VAT1L, CTB-20D2.1, PTGER4P3, AC092835.2, EGFEM1P, HINT3, ARMC9, H2AC11, TRBVA, AC006994.1, FCF1P10, ZSCAN20, UBE2CP1, CHCHD3P2, KRT17P8, RP11-6B19.3, ADCY8, H1-1, GABRA5, TEX11, LMBRD2, SUMO2P14,
TPMTP2, H3C12, RP11-325E14.5, BNIP3P25, RP11-956A19.1, TPTE2P5, SLC25A39P1, EIF4A1P8, H2AC15, MTCO1P42, GSG1L, NOTCH2, LLPHP2, SMYD3, H2AC21, RP11-328C8.2, CSPG4, RBSN, KRT18P12, IFNA1, ACOX1, SHC3, PPP1R3C, BLID, RP11-689J19.1,
H1-3, SMG1P6, RP11-167P22.4, CHRNB2, KLHL11, RP11-357J22.1, PNPLA5, CLPB, RP11-231C14.5, RP11-638D14.1, ENPP7P1, H4C5, COX7A2P1, RP11-497H16.8, DGKI, MAPK9, H2AC20, EPGN, H4C4, SLC26A1, RP5-1041C10.3, TENT5A, TPRKBP2, RP11-2J18.1, CAMK2A

Transcription factor: HOXC12 (homeobox C12)
